# Ferritins

Organism: Homo sapiens
Source: Enrichr library PhenGenI Association 2021
Set type: genes mapped to variants associated with a trait
Resource: https://www.ncbi.nlm.nih.gov/gap/phegeni

Genes (65):
DEFB132, PI15, RPL21P71, PTMAP5, ORMDL1, RGS6, HFE, KDM5B, RPL31P56, RNA5SP189, PMS1, ACKR3, SLC4A1APP2, RPL13AP7, RAB9BP1, TGFB2, RPS3AP9, EPHA4, CALM1, SLC40A1, LYPLAL1, MIR4659B, RPL21P38, LINC00642, RNA5SP489,
IQCJ, SLC31A2, LOC101928350, WDR75, KCNJ2, F11-AS1, DNAJA1P4, DNAH9, SURF6, SMAD4, GYG1P2, RPL12P4, SRSF10P1, CRISPLD1, RPS26P51, TMPRSS6, CALM2P1, HNRNPA1P4, NRXN3, DYNC1I2, MIR4268, ZIC4, ENC1, MMP2, RALYL,
TMEM114, PFKFB3, CBLN4, SGMS1, ARHGEF28, PIK3C2G, COPS8, GPR79P, ABO, TEX14, SLC17A1, PRDM10, XKR5, RNA5SP213, EPS8
